mitotic spindle
Homo sapiens, Harmonizome dataset COMPARTMENTS Text-mining Protein Localization Evidence Scores

A spindle that forms as part of mitosis. Mitotic and meiotic spindles contain distinctive complements of proteins associated with microtubules. (Gene Ontology, GO_0072686)

Set type: cellular component
Association: protein-cellular component associations from automated text-mining of biomedical literature
Measurement: association by text-mining

Genes (393):
NUMA1, KIF11, BUB1B, PLK1, KIF23, AURKB, TPX2, CDK1, CDC20, CNTLN, TACC3, RACGAP1, TUBA1A, MAP4, DCTN1, CKAP5, BUB3, NUMB, PCNT, ESPL1, CCNB1, TP53, CENPE, ECT2, DLGAP5,
BIRC5, ASPM, MAP2, AURKA, SPAG5, BUB1, INCENP, MAPT, NEDD1, HAUS8, MAD2L1, HAUS6, ANLN, KIF15, TNKS, PTTG1, NEK2, STMN1, PRC1, KRT4, HMMR, KIF4A, CDC14A, KIF2C, SACK1D,
MPEG1, CDK5RAP2, MZT1, PLK2, RAN, DNAH12, DNAH14, KIF18A, CENPA, DNAH5, DYNC1H1, CLASP1, DNAH9, PARD6A, CHFR, KIF20A, WDR62, CDC27, USP44, NEK6, PTPA, BRCA1, EFHC1, YPEL5, KIF2A,
CKAP2, NUSAP1, NDC80, H3-7, CDK2, H3-3A, H3-3B, FIGN, CHEK1, KIFC1, MCPH1, ARHGAP1, MAP9, MAD2L1P1, NINL, CDC25C, RANGAP1, INSC, TACC2, PLK4, DCTN2, CEP192, PRKN, TUBG2, BARD1,
MIS12, CDCA8, HAUS1, CCDC69, PAFAH1B1, MISP, CALM3, CETN2, CALM1, CALM2, CDC25B, CDC16, EML4, CENPC, CENPS, NEK7, NIN, CDC34, SKA3, BLOC1S2, ZW10, PLK3, KATNB1, CDC23, FMN1,
ERCC2, CENPT, CLIP1, CKAP2L, TUBG1, GPSM2, NUDC, CEP250, MYO10, NSUN2, SKA1, TNKS2, PIP4K2C, CPAP, APC, KIF9, NEK10, ARID4B, RIC8A, SGO1, RCC1, MAD2L2, NUP107, CASP3, MAD1L1,
SKA2, SHCBP1, AHCTF1, CNOT12, NUF2, RASSF1, MAD2L1BP, CIAO1, MMS19, SFI1, DIAPH2, RANBP1, GSPT1, RANBP2, STIL, CEP152, CCT2, CIAO2B, CENPF, NDEL1, SUCLG2, XCL2, XPO1, RAE1, CDKN1A,
LIMK1, LIMK2, NPM1, CEP57, ATM, TUBB, TTBK2, SEPTIN5, CDC40, YPEL1, MAP6, TACC1, SBDS, SPATC1, SSX2IP, CETN1, SIK2, GPR176, OXSR1, PGRMC2, NEK9, CEP41, EPB41, CDC42, MAP7D3,
SAMD9, SMURF2, MTUS1, RGPD3, TUBGCP4, PARP1, RUVBL1, KLHL22, FZR1, TTLL12, CNTROB, BOD1, RASSF8, TUBGCP3, TUBGCP2, SAC3D1, FBXL7, RASSF9, SLC35E2B, KLHL13, ACTR8, KLHL9, NEURL4, ARHGEF10, SIRT2,
DYNC1LI1, TBL1XR1, MAP7, STARD9, FBXO5, CUL1, PPP4R1, IQGAP2, PPP1R7, BCAN, ZNF365, RB1, EML3, SPC24, MORN1, PPP4C, MCRS1, NEK11, PPP6C, CCNB2, USE1, RGS14, TEX14, CGNL1, RASSF10,
PBK, CEP55, SAMD9L, CDCA4, NDE1, STK3, H2AX, CT47A9, LMNB1, TERF1, GPSM3, USP39, MAP1B, BCAS2, PPP1CA, DDX52, ANAPC13, MAPK15, TUBB2A, CLTC, DUS2, RASSF7, TELO2, RAC3, DYRK1A,
RAC1, KIF18B, STK26, THOC7, NUP98, RNMT, ZWILCH, PPP2CB, EML1, MDM2, IQGAP3, AMT, DOT1L, MAST4, IQGAP1, JUN, DYNC1LI2, DHX8, NUBP1, WEE1, KIF2B, AKT1, AGTPBP1, MIR100, AGBL4,
KIR2DL4, CAMSAP1, SPDL1, SMOC2, RCC2, CDC14B, DNAAF1, MID1, BRSK1, ARPP19, NEDD9, DNAH8, SEPTIN7, MGRN1, ROCK2, RARRES1, DYNLT1, STK11, CENPB, NUBP2, CLASP2, AXIN2, BAX, AURKC, SMC2,
BRWD1, SUMO1, RALA, LMNB2, BRCA2, STAU1, TROAP, TTL, CNN2, HSPA4, EMD, RAD54L, CEP70, G3BP2, NME7, E4F1, INVS, MYBL2, MAP1A, CRNKL1, CALCB, CDK11A, PPME1, CEP170, PAK4,
XRCC2, RANBP10, ITSN2, MYT1, PLEKHG6, CIP2A, EPB41L2, MYH10, FBXW7, PARP4, TOP2A, TUBB1, PARD6B, CLTA, ETNK1, BCCIP, LCMT1, ACRBP, PPP2CA, TSPYL2, CEP120, SAE1, RBBP6, TERF2, TPPP,
SKI, AFDN, SMC5, RAD52, CAMSAP3, LIMD1, MARK2, KIF22, SLC25A5, NUP37, MTOR, CKS2, PLEK, TRIP13, NCAPD2, CDKN2A, SKP1, SYT9
